Grb2-Shc complex
Homo sapiens, Enrichr library Jensen COMPARTMENTS

Set type: proteins located in a subcellular compartment
Resource: http://compartments.jensenlab.org/

Genes (11):
CBL, CD2, CRKL, FCGR1A, FCGR3A, FCGR3B, IGF1R, LCP2, MAZ, SHC1, SRC
